Disease: neuroaxonal dystrophy
Species: Rattus norvegicus
Database: Rat Genome Database disease ontology annotations
Description: A nonspecific term referring both to the pathologic finding of swelling of distal portions of axons in the brain and to disorders which feature this finding. Neuroaxonal dystrophy is seen in various genetic diseases, vitamin deficiencies, and aging. Infantile neuroaxonal dystrophy is an autosomal recessive disease characterized by arrested psychomotor development at 6 months to 2 years of age, ataxia, brain stem dysfunction, and quadriparesis. Juvenile and adult forms also occur. Pathologic findings include brain atrophy and widespread accumulation of axonal spheroids throughout the neuroaxis, peripheral nerves, and dental pulp. (From Davis & Robertson, Textbook of Neuropathology, 2nd ed, p927)
Identifier: DOID:2367
Synonyms: adult neuroaxonal dystrophy; juvenile neuroaxonal dystrophy; late infantile neuroaxonal dystrophy; neuroaxonal dystrophies
Parent terms: is a cerebral degeneration
Child terms with annotated genes: cerebral folate receptor alpha deficiency (1); TANGO2-related metabolic encephalopathy and arrythmias (2); neurodegeneration with brain iron accumulation (21); Schindler disease type 1 (1); Karak Syndrome (1)
Evidence codes: ISO sequence orthology; ISS sequence or structural similarity

Genes annotated directly (8):
- Ireb2 (iron responsive element binding protein 2): ISO PMID:26506412
- Pank2 (pantothenate kinase 2): ISO from ClinVar PMID:11479594
- Pla2g6 (phospholipase A2 group VI): ISO PMID:17033970; ISO PMID:18305254; ISO PMID:19138334; 2 more
- Borcs7 (BLOC-1 related complex subunit 7): ISS from MouseDO
- Tecpr2 (tectonin beta-propeller repeat containing 2): ISO from CTD PMID:26555167
- Naga (alpha-N-acetylgalactosaminidase): ISO from CTD PMID:2243144; ISO PMID:2243144
- Uchl1 (ubiquitin C-terminal hydrolase L1): ISO PMID:11555633
- Uchl3 (ubiquitin C-terminal hydrolase L3): ISO PMID:11555633

Further genes annotated to more specific terms (22):
- Atp13a2 (ATPase cation transporting 13A2)
- Bicd2 (BICD cargo adaptor 2)
- C1h19orf12 (similar to human chromosome 19 open reading frame 12)
- Coasy (Coenzyme A synthase)
- Cp (ceruloplasmin)
- Crat (carnitine O-acetyltransferase)
- Dcaf17 (DDB1 and CUL4 associated factor 17)
- Ddx3x (DEAD-box helicase 3, X-linked)
- Dock6 (dedicator of cytokinesis 6)
- Fa2h (fatty acid 2-hydroxylase)
- Folr1 (folate receptor alpha)
- Fth1 (ferritin heavy chain 1)
- Ftl1 (ferritin light chain 1)
- Nox1 (NADPH oxidase 1)
- Reps1 (RALBP1 associated Eps domain containing 1)
- Slc2a1 (solute carrier family 2 member 1)
- Snca (synuclein alpha)
- Sncb (synuclein, beta)
- Sncg (synuclein, gamma)
- Stub1 (STIP1 homology and U-box containing protein 1)
- Tango2 (transport and golgi organization 2 homolog)
- Wdr45 (WD repeat domain 45)
